Set: Mediastinal endodermal sinus tumors
Species: Homo sapiens
Database: Enrichr library Rare Diseases AutoRIF Gene Lists
Set type: genes associated with a disease
Resource: https://amp.pharm.mssm.edu/geneshot/

Genes (25):
OSCAR INS PCNA BLM KIT HIRA ZBTB16 CCS MSH2 LDHA FES CDX2 GAN MKI67 SALL4 MLH1 PTS AFP GPC3 NODAL PDCD1 SMS CSF3R CEACAM5 MOK
